# HIST4H4

Organism: Homo sapiens
Source: miEAA, miRTarBase mature

microRNAs (3):
- hsa-miR-26a-5p
- hsa-miR-34a-5p
- hsa-miR-615-3p
